microRNA set: chemokine (C-C motif) ligand 7 binding (GO:0035717)
Species: Mus musculus
Database: miEAA, GO Annotations indirect mature

microRNAs (2):
mmu-miR-3112-5p mmu-miR-376b-3p
